Organism: Drosophila melanogaster
Source: FlyEnrichr library GO Biological Process GeneRIF Predicted zscore
Set type: genes predicted for the term from their co-expression with genes already linked to it

Genes (25):
Su(var)3-9 Notum sti hpo tgo smo Traf4 pins cos fu pea Ino80 Bub3 Git mof HDAC1 thoc5 HDAC3 Gen Cbp80 BubR1 FLASH Chro Ced-12 Prp19

Gene list: regulation of cardioblast differentiation (GO:0051890)
